Natural killer T(NKT) cell, Brain
Homo sapiens, CellMarker 2.0

Papers: Inhibitory CD161 receptor identified in glioma-infiltrating T cells by single-cell analysis. Cell 2021 (PMID 33592174)
Tissue: Brain
Condition: normal

Marker genes (13):
- TYROBP (transmembrane immune signaling adaptor TYROBP): experiment (PMID 33592174)
- FCGR3A (Fc gamma receptor IIIa): experiment (PMID 33592174)
- NCR3 (natural cytotoxicity triggering receptor 3): experiment (PMID 33592174)
- FGFBP2 (fibroblast growth factor binding protein 2): experiment (PMID 33592174)
- KLRB1 (killer cell lectin like receptor B1): experiment (PMID 33592174)
- S1PR5 (sphingosine-1-phosphate receptor 5): experiment (PMID 33592174)
- KLRD1 (killer cell lectin like receptor D1): experiment (PMID 33592174)
- KLRF1 (killer cell lectin like receptor F1): experiment (PMID 33592174)
- ZBTB16 (zinc finger and BTB domain containing 16): experiment (PMID 33592174)
- KLRC2 (killer cell lectin like receptor C2): experiment (PMID 33592174)
- CD96 (CD96 molecule): experiment (PMID 33592174)
- KLRC1 (killer cell lectin like receptor C1): experiment (PMID 33592174)
- KLRC3 (killer cell lectin like receptor C3): experiment (PMID 33592174)
